Organism: Homo sapiens
Source: Enrichr library BioPlex 2017
Set type: proteins that physically interact with the named protein or belong to its complex
Resource: http://bioplex.hms.harvard.edu/

Genes (11):
- BPIFA1 (BPI fold containing family A member 1)
- BPIFB1 (BPI fold containing family B member 1)
- EPX (eosinophil peroxidase)
- FGB (fibrinogen beta chain)
- IGHA1 (immunoglobulin heavy constant alpha 1)
- IGHA2 (immunoglobulin heavy constant alpha 2 (A2m marker))
- JCHAIN (joining chain of multimeric IgA and IgM)
- LGALS8 (galectin 8)
- LTF (lactotransferrin)
- PIGR (polymeric immunoglobulin receptor)
- ZG16B (zymogen granule protein 16B)

Gene set: TMEM237
